Organism: Homo sapiens
Source: Harmonizome dataset COSMIC Cell Line Gene Mutation Profiles
Set type: cell line
Association: gene-cell line associations by mutation of gene in cell line
Measurement: gene mutation by data aggregation

Genes (340):
A1BG, AADACL2, ABCC1, ABCC6, ACAT1, ACE, ACSL6, ADAMTS16, ADAMTS2, AHNAK2, AKAP9, AKR1C2, ALS2CL, AMOT, AMPD2, AMPH, ANKRD10, AOAH, APOB, APP, ARHGAP39, ARHGAP6, ARHGEF33, ARID1A, ARL5C,
ASTN2, ATG2A, ATP10B, ATP6V0A1, ATP8B2, BCL7B, BEND4, BIN2, BMPR2, BRAT1, BRD10, BRWD3, BSPH1, BTBD7, BTN1A1, C1S, C2, CABYR, CADM2, CADPS2, CALCR, CAMSAP2, CATSPER1, CBLN4, CD109,
CEACAM3, CENPE, CENPK, CEP170, CEP97, CERS5, CFAP46, CHD2, CHST14, CIT, CLEC16A, CNNM4, CNOT1, COL11A1, COL11A2, COL12A1, COL2A1, COL6A3, COL8A1, COQ8A, CPPED1, CPS1, CRAT, CRHR1, CROCC,
CSMD1, CSMD2, CSRP1, CTNND1, CUL1, CUL9, CYP2C18, DAAM2, DCDC1, DHDH, DNAH10, DNAJC21, DOCK3, DOP1B, DQX1, DSG1, DSG2, DSG3, DUOX1, DYNC2H1, DYNC2I2, DYRK4, EDF1, ELN, EPCAM,
EPO, EPYC, ERC2, FAHD2A, FAM47A, FASTKD3, FCRL3, FFAR4, FNDC3A, FRG1, FTMT, GALNT15, GARIN6, GCN1, GDPD2, GLRA2, GLRA3, GNRH1, GPAT2, GPR155, GRIN3A, GSE1, GSR, GUCY2C, H1-5,
H1-7, HEBP1, HELZ2, HK3, HLA-B, HSPA1A, HUWE1, IKBKB, IL13, IL17F, IQCN, IRS1, ITGAD, ITIH4, ITLN2, ITPR2, ITPR3, IVNS1ABP, JMJD1C, KANK4, KBTBD12, KBTBD7, KCNJ8, KIAA1549, KIF14,
KIF25, KIF26B, KIF5B, KLHL38, KMT2D, KPNA1, KRT10-AS1, KRT73, KRT78, KRTCAP3, KYAT3, L3MBTL3, LAMB4, LARS1, LBR, LGI3, LILRB5, LIN37, LMBR1, LMO7, LMTK2, LNX1, LRCH4, LTBP2, MAB21L3,
MBTPS1, MCM3AP, MCM9, MED24, MMP25, MROH7, MRPL32, MRTO4, MSH6, MUC12, MUC16, MUC3A, MUC3B, MUC4, MUTYH, MYBL1, MYBPC3, MYCBP2, MYCBPAP, MYH1, MYH10, MYH9, MYO1A, N4BP1, NBEAL1,
NCOA2, NCOR1, NDOR1, NEXMIF, NF1, NF2, NFE2, NID2, NLRP3, NMBR, NOL6, NR2F1, NRAP, NUP210, NUP58, OPTN, OR4C13, OR5K3, OTOGL, PARP12, PCDH10, PCDH11X, PCDH15, PCDHA11, PCDHA4,
PCDHA5, PCDHGA1, PCDHGB3, PCGF3, PCOLCE, PDGFRB, PDZD2, PHC1P1, PHTF2, PIEZO2, PIK3C2B, PKDREJ, PKHD1, PKHD1L1, PLA2G4A, PLCD4, PLEKHA1, PLP2, POLRMT, PORCN, POU2F1, POU4F1, PRKG1, PRKX, PRODH2,
PRRC2A, PSD4, PSG6, PSTPIP2, PTPA, PTPRH, QRICH2, RAB11FIP5, RAD9B, RASAL2, RBM12B, RBM24, RELN, REV3L, RGPD4, RGS6, RNF166, RPA4, RPGRIP1L, RPSA, SACK1E, SACK1H, SAMM50, SCAND3, SCRN3,
SDF2L1, SDK2, SEC24A, SEMA3C, SEMA4F, SERPINB4, SERPINC1, SETD1A, SGO1, SGPP2, SI, SLC11A2, SLC22A7, SLC25A19, SNCAIP, SNRK, SP2, SP7, SPTAN1, STAB1, TACR2, TANC2, TAP1, TARBP2, TAS2R38,
TBATA, TBL1XR1, TBX21, TECPR1, TEKT3, TEX9, THOP1, THRB, THSD7A, TIAM1, TIMELESS, TKTL1, TNFRSF21, TNS3, TRIM48, TRIM49B, TRPC6, TRPM2, TSG101, UBE2Q1, UBN2, UBXN8, URB1, USH2A, VIL1,
VILL, VSIG4, VWA5A, WBP1L, XCR1, ZFC3H1, ZFHX4, ZFYVE26, ZNF184, ZNF252P, ZNF445, ZNF570, ZNF589, ZNF783, ZNF837

Gene set: OVCA433
Human epithelial ovarian cancer cell line. (BRENDA Tissue and Enzyme Source Ontology, BTO_0002566)
